Compound: fluvastatin
Species: Homo sapiens
Database: Probes & Drugs

Targets (18):
- ABCB11 (ATP binding cassette subfamily B member 11): biochemical pActivity 4.44; cellular pActivity 4.44
- ABCC3 (ATP binding cassette subfamily C member 3): cellular pActivity 4.24
- ADORA3 (adenosine A3 receptor): biochemical pActivity 4.88
- ADRA1A (adrenoceptor alpha 1A): biochemical pActivity 5.15
- CCKAR (cholecystokinin A receptor): biochemical pActivity 4.8
- CYP2C9 (cytochrome P450 family 2 subfamily C member 9): cellular pActivity 6.4
- HDAC2 (histone deacetylase 2): inhibitor
- HMGCR (3-hydroxy-3-methylglutaryl-CoA reductase): inhibitor; biochemical pActivity 8.5; drug target
- NR4A2 (nuclear receptor subfamily 4 group A member 2): biochemical pActivity 5.72; cellular pActivity 5.72
- PDE4D (phosphodiesterase 4D): biochemical pActivity 4.86
- PGR (progesterone receptor): biochemical pActivity 4.87
- PTGS1 (prostaglandin-endoperoxide synthase 1): biochemical pActivity 4.91
- PTGS2 (prostaglandin-endoperoxide synthase 2): biochemical pActivity 4.47
- RORC (RAR related orphan receptor C): biochemical pActivity 4.95
- RXRA (retinoid X receptor alpha): biochemical pActivity 4.96
- SIRT6 (sirtuin 6): biochemical pActivity 5.15
- SLC10A1 (solute carrier family 10 member 1): cellular pActivity 4.4
- TBXA2R (thromboxane A2 receptor): biochemical pActivity 4.86
